GO term: cobalamin metabolic process
Species: Homo sapiens
Database: Gene Ontology annotations
Description: The chemical reactions and pathways involving cobalamin (vitamin B12), a water-soluble vitamin characterized by possession of a corrin nucleus containing a cobalt atom.
Identifier: GO:0009235
Synonyms: cobalamin metabolism; vitamin B12 metabolic process; vitamin B12 metabolism
Parent terms: is a tetrapyrrole metabolic process
Aspect: biological process
Evidence codes: IBA biological aspect of ancestor; IDA direct assay; IEA electronic annotation; IMP mutant phenotype; TAS traceable author statement

Genes annotated directly (9):
- ABCD4 (ATP binding cassette subfamily D member 4): involved in, IMP PMID:22922874; IDA PMID:33845046
- AMN (amnion associated transmembrane protein): acts upstream of or within, IDA PMID:14576052 | involved in, IDA PMID:14576052
- CUBN (cubilin): acts upstream of or within, IDA PMID:14576052 | involved in, IDA PMID:14576052
- MMAA (metabolism of cobalamin associated A): acts upstream of or within, IDA PMID:31056463 | involved in, TAS PMID:28497574; IDA PMID:31056463; TAS
- MMAB (metabolism of cobalamin associated B): involved in, IDA PMID:12514191; TAS PMID:28497574; TAS; IEA
- MMACHC (metabolism of cobalamin associated C): involved in, IDA PMID:19700356; IDA PMID:22642810; IMP (occurs in skin fibroblast) PMID:23825108; TAS; 1 more
- MMADHC (metabolism of cobalamin associated D): acts upstream of or within, IDA PMID:22156578 | involved in, IDA PMID:22156578; IDA PMID:24722857; TAS; IEA; 1 more
- MTR (5-methyltetrahydrofolate-homocysteine methyltransferase): involved in, IMP (occurs in skin fibroblast) PMID:23825108; TAS; IEA
- MTRR (5-methyltetrahydrofolate-homocysteine methyltransferase reductase): involved in, TAS; IEA
